Sgf11 (SAGA associated factor 11kDa)
Drosophila melanogaster, ChIP-Atlas target genes

Method: ChIP-seq peaks within 1 kb of the transcription start site, averaged over public experiments; at most 1,000 genes are listed

Genes ranked by mean peak score (1000):
Snx27, unc-5, htk, unc, CG15445, Ptpmeg2, CG6073, CG34130, CG12986, N, alph, CG31041, TAF1C-like, MESK2, Sar1, CrebB, THADA, Hers, Abl, PhKgamma, TER94, CG9902, Tlk, Rala, RabGGTa,
inc, CG14795, CG5674, mRpL13, CG10602, tun, CG8249, Pde11, CG15160, Dlg5, CG4970, lace, Abd-B, NAT1, CG11964, ave, Rpn6, ro, T48, nxf4, Sap-r, CG2924, CG4293, Appl, trx,
wgn, Cul1, CG12159, Socs16D, PAN3, CG32486, CG4502, sgll, CG2993, RpL30, Rubicon, stx, ras, CG3548, ATPsynF, lectin-22C, Su(dx), Zdhhc8, BCL7-like, RpS30, Capr, MCU, CG6966, Meltrin, RhoGAP19D,
CG1812, SkpA, Hmt4-20, CG31021, CG2246, spoon, Usp16-45, unk, CG3626, Rab26, Pc, Tfb5, SelT, Rtnl1, CG31917, SCCRO4, Pex23, Pomp, Mapmodulin, Lnk, pod1, C3G, smg, CG5087, dco,
BTBD9, Atg8a, Galphai, nrv2, Top2, CG10026, GstS1, Socs36E, CG17681, ATbp, Pi3K68D, cib, eIF4G2, CG33111, Tsp96F, SppL, PRL-1, SmE, CG34132, Cpsf160, Asx, Vha55, Snx3, Unc-76, CG16903,
Caf1-180, Fibp, Deaf1, CG9171, nemy, EndoGI, Paip2, CG13096, Mms19, Kat60, Lk6, lobo, CG6621, CG32196, bun, Usp7, Sirt2, CG4360, CG15362, CG15356, CG3638, zip, uzip, p23, dod,
fal, mIF2, stl, CycB, Dd, CG1486, alt, CG7655, dachs, CheA29a, VhaAC45, Gnptab, for, hts, CalpA, Ufd1, NaPi-III, mtd, InR, Tim17b1, pan, sowah, osa, Pxt, CG14762,
cyst, foi, GstO1, Lac, Snp, CG13501, CG12163, pico, Nup205, mys, fs(1)h, Hml, PolA1, CG42354, wap, Usp2, Eh, ush, Ubc6, Sec23, MTA1-like, raw, CG43658, trbd, dmt,
Uba1, EDTP, g, Spn28Db, CG9776, CG14645, Ptp10D, CG10600, jagn, CG13949, CG33170, CG33169, chn, CG9175, NSD, BOD1, sordd1, CG31122, CG10864, Creld, CG31928, Hacl, CG3808, Atpalpha, CG11050,
Unc-115a, SMC1, Hsp68, CG14903, mnb, CG6788, CG6479, l(3)psg2, bcd, aux, CG31516, Sec61alpha, Daxx, shtd, CG6299, CG6294, Nrg, bel, mRpL47, Kdm3, CG8176, Roc1a, RpL41, NaCP60E, Ube3a,
CG7600, omd, flfl, CG11030, CG11608, udd, Cul4, csw, Asator, RpL22, CG11857, CG8861, UQCR-14, RpS28a, Mgat2, Axn, CG5510, UQCR-Q, OstDelta, CG14488, RpS29, step, CG1416, CG43844, CkIIbeta,
CG6465, CG8306, Cul5, Bicra, wake, mi, loco, RabX1, CG5916, Mic26-27, Svil, Prosap, Tpst, CG46311, smash, CkIalpha, bdg, Tgi, Abp1, RpS15Aa, CG15747, eIF3c, CCHa1-R, CG33465, Zip99C,
CG34133, Ubr1, Pym, modSP, ecd, CG13806, pkaap, crp, Tis11, Pits, dome, Ubqn, Atx2, ball, His2Av, beta-PheRS, CG14414, fy, emb, CG9988, CG10011, Remo, tko, CG42268, mib1,
CG4853, dmpd, su(w[a]), mRpS5, Nipsnap, myo, ey, hppy, nanos, CG11779, nmo, Pop4, Rpp20, COX6B, CG33932, CG18809, Top1, hop, Tim8, RtGEF, La, M6, Glg1, ssh, Nmnat,
CG10357, Ziz, Obp28a, Oatp30B, Rab2, Mob4, Sxl, XNP, CG5116, CG42488, eag, CG9030, Rop, Ras64B, CG10232, nej, ewg, CG3777, Spn, Su(var)2-HP2, Sec61beta, CG13306, Tfb1, Arc2, vimar,
Naa30A, CG30156, CG17002, CG11409, Ulp1, Nup153, CG9784, Wdr62, CG7156, 14-3-3epsilon, PlexB, CG8635, eIF3a, CG1074, mRpS17, ec, Nop60B, Galphaq, CG45086, Ogdh, Orai, squ, grp, conv, Sps1,
Vps16A, TrpRS, CG10177, Chd3, CG33062, mth, Ptpmeg, Pep, Spec2, RpL13A, Dph4, heph, CG2003, P5cr-2, CG5823, Srp14, EloB, Sirt4, CG4119, c(3)G, Acyp2, vas, solo, TfIIS, nsl1,
Rme-8, PolI, Rnp4F, Mcm3, Mbs, Diap1, RpS23, DIP-iota, CG34345, l(3)73Ah, CG32163, mam, RN-tre, Ugt316A1, Sfxn2, RpS11, SmD3, Oda, CG4612, Brca2, CSN8, RpL23, CG30286, CG13531, Pp2A-29B,
rux, MCTS1, Lap1, Agps, kibra, Trf4-1, CG12112, vig2, TTLL5, CG31510, Cortactin, AnxB9, klar, BORCS6, Iswi, CG33672, Mvk, Usp1, eIF2gamma, Su(var)3-9, Set, ORY, mRpL3, Sym, Madm,
Graf, SLIRP2, Mkk4, CG31909, robo1, Tango6, Nak, grsm, Ufl1, Spc25, CG1943, Pop1, Mlc-c, wapl, Gp150, Cont, sp3, Syx17, CG14561, Hacd2, tant, Jon65Ai, CheA56a, CG30122, goe,
Actn3, GCS2alpha, Agpat1, upSET, Rsbp15, Nprl3, CG4860, RIOK2, GlnRS, Syx16, HERC2, dlp, RecQ5, ast, S, PRAS40, spg, Apc, RpL32, CG7943, CG10418, Hydr1, CG18659, Tsp39D, RpL3,
CG6693, CG10222, CNBP, CG9849, Rab21, Coa7, CheB93b, CheB93a, CG1965, CG1105, U4-U6-60K, CG7564, Dpm3, CG6040, tok, CG13630, bic, CG17574, imd, Dp1, janB, janA, Sry-beta, Sry-alpha, rdgBbeta,
CG7326, Dora, Ythdc1, CG12010, Atox1, lds, CG10445, Prtl99C, Atg16, eRF1, Rbbp5, lic, hep, r, Nemp, Rrp42, Prosbeta1, RpS7, Anp, sra, Bin1, Taf7, EMC1, CSN6, Khc-73,
eIF4E1, RpL23A, Prosalpha7, CG1671, fra, l(2)34Fd, Rab14, Mpc1, CG42613, Mpcp2, CG43246, Atg13, Phf7, CG9577, Regnase-1, trio, CG9205, CG9628, CG2059, CG1677, Kap3, CG34348, Vps36, Liprin-beta, Ttc19,
Acn, Fas1, Ccdc114, CycT, vsg, SH3PX1, prage, Adar, Nup50, Asap, timeout, CG34308, Atxn7, CG5346, Pvr, RpS5a, Chchd2, cno, UbcE2M, Dhps, CG1607, Dpit47, CG4622, CG11413, Adf1,
RtcB, Egfr, CG30289, Mfe2, Septin4, CG4678, CG12054, ATPsynC, Vps45, CG9393, eIF3f1, Sf3a1, Irc, z, boi, sno, REG, Or9a, Neb-cGP, Ilk, Trmt112, RpS10b, CG15390, Sirup, CG7227,
norpA, mRpL33, ScpX, CG17597, Map205, RpS14a, Dhdds, Rpt6, Rab11, Rtf1, CG11263, mago, Tmtc3, Srrm1, SmD1, Ptp69D, Reg-2, Rab30, Caper, mtSSB, MAN1, Chi, RhoGAP93B, TTLL4A, nudC,
CG9674, Pi3K92E, Lrrk, kuk, Keap1, Crtc, CG3407, Cdk2, cactin, Pp4-19C, Hsp110, PPP4R2r, CG2887, row, l(2)09851, Nf-YA, Srg3, Bet3, spin, Su(H), CIAPIN1, DPCoAC, CG5180, jvl, eff,
kug, Ing3, lmgB, lmgA, CG17834, RFeSP, Mgat1, CG43308, rg, CG32767, CG15465, CG30389, CG4049, CG3253, wmd, levy, Pten, sktl, Gnf1, PpV, Nup358, Not1, Nt5c, Eaf, shi,
fab1, CG33981, ASPP, RanBPM, CG34250, hyd, Npc2b, frtz, CG5114, RpS15, CG4927, smo, Nf-YB, CG17078, CG10462, Klp67A, CG4452, Rap1, Rab10, CG17068, RpL18A, MESR4, Sgt1, l(1)G0320, RpS28b,
CG42788, RpS19a, Rok, CG2519, hoip, Pka-C1, CG42340, CG3918, pdgy, eas, CG31637, Stat92E, PH4alphaEFB, kis, Galphas, jumu, CG34355, gzl, CG8814, Ifrd1, CG13917, beat-Ia, G9a, CG3038, Nmda1,
AspRS, Pcif1, Cpes, CG5569, Src64B, HDAC1, CG7692, Taf1, CG2082, cmet, cana, mthl2, TM9SF3, smid, SMSr, Flo2, CG32590, Grx5, RhoGAPp190, Ndfip, Krn, CG7484, mRpL53, Slu7, Pkc98E,
CG33155, AGO1, Ino80, Aptx, Nelf-A, CG3337, Upf1, Sumo, spas, Miro, Scsalpha1, fl(2)d, CG13339, CG12096, Bap60, Jra, Rpn10, Pat1, eIF4A, chic, NFAT, CG5273, CG2691, CG31957, Cf2,
CG3008, RYBP, nonA-l, cass, lin, Pgi, xmas, baz, Phm, Pask, RpS12, Adk2, bug, Diap2, Aps, Cp190, CG4338, Usp15-31, CG15025, CG43693, Mtmr6, fln, Nca, CG7646, Bub1,
Nin, homer, Liprin-alpha, mbt, Rho1, CG8414, Idh3a, CoRest, CG14442, CG34054, Teh1, RpL7, Ripalpha, Rab5, Axud1, Rab35, vap, CG12698, Reck, CG10038, msl-1, CG10336, cert, bsf, Ntf-2r,
aurA, CG3281, IntS8, CG9500, MED7, Cap-H2, CG7785, Scm, Dh44, wac, DIP2, RpS13, CG14657, Trp1, rngo, Cdc50, dock, Spx, Rbcn-3A, CG3862, wcy, CG4949, Dap160, pths, CG3847,
bys, RpS6, CG3556, CG9135, nod, CG34033, CG1648, Tm1, CG15118, CG15111, CG42662, raskol, lig, CG17977, Pak, chif, Cpr, RpL10Ab, CG5946, CG11597, TfIIEalpha, Patr-1, bdwf, Zmynd8, Pez,
CG13896, Wdr33, CG2182, CG4455, Hyls1, slim, Ttd14, IKKepsilon, CG31678, Vha13, Nup58, fs(1)N, Smurf, Secp43, ND-B8, DAAM, CG30105, Ntf-2, Chpf, Pif1, CG31776, Cisd2, Brd8, Sans, SCCRO3,
RpS9, Cyfip, Fkbp39, CG1354, ash1, Taf6, CG16964, Art4, nuf, CG43066, Sox102F, BubR1, CG8366, nan, CG7881, ReepB, Cdc27, Pfrx, CG33557, Dna2, Spt7, CG15814, NiPp1, CG6805, toc,
ND-B14.5B, CG2247, CG1703, rgr, MESR6, Lnpk, CG33703, betaCOP, iPLA2-VIA, Ciz1, CG14635, rump, retm, frj, scu, Pp1alpha-96A, Swt1, Klp98A, Ehbp1, Rcc1, RpL36, Mybbp1A, Hil, CG9945, ClC-c
